Disease: Acrocapitofemoral dysplasia
Species: Homo sapiens
Database: Orphanet rare diseases and associated genes
Description: A rare skeletal dysplasia, characterized clinically by short stature of variable degrees with short limbs, brachydactyly and narrow thorax.
Identifier: ORPHA:63446
Parent terms: is a Acromelic dysplasia

Associated genes (1):
- IHH (Indian hedgehog signaling molecule): disease-causing germline mutation(s), PMID:12632327
